Organism: Xenopus tropicalis
Source: Xenbase phenotype annotations

Genes whose perturbation gives this phenotype (2):
- fgfr4 (fibroblast growth factor receptor 4): CRISPR PMID:30564136
- cfap45 (cilia and flagella associated protein 45): morpholino injection PMID:37172641

Phenotype: abnormal left-right organizer morphology
Any unspecified morphological anomaly of the left-right organizer, such as, for example, abnormal shape or colour.
Identifier: XPO:0103071
Synonyms: abnormal morphology of left-right organizer
